Organism: Canis lupus familiaris
Source: Gene Ontology annotations
Aspect: molecular function
Evidence codes: IEA electronic annotation

Genes annotated directly (3):
- ACCS (1-aminocyclopropane-1-carboxylate synthase homolog (inactive)): enables, IEA
- EXT1 (exostosin glycosyltransferase 1): contributes to, IEA | enables, IEA
- EXTL1 (exostosin like glycosyltransferase 1): enables, IEA

GO term: glucuronosyl-N-acetylglucosaminyl-proteoglycan 4-alpha-N-acetylglucosaminyltransferase activity
Catalysis of the reaction: 3-O-{[(1->4)-beta-D-GlcA-(1->4)-alpha-D-GlcNAc](n)-(1->4)-beta-D-GlcA-(1->3)-beta-D-Gal-(1->3)-beta-D-Gal-(1->4)-beta-D-Xyl}-L-seryl-[protein] + UDP-N-acetyl-alpha-D-glucosamine = 3-O-{alpha-D-GlcNAc-[(1->4)-beta-D-GlcA-(1->4)-alpha-D-GlcNAc](n)-(1->4)-beta-D-GlcA-(1->3)-beta-D-Gal-(1->3)-beta-D-Gal-(1->4)-beta-D-Xyl}-L-seryl-[protein] + H+ + UDP.
Identifier: GO:0050508
Synonyms: glucuronosyl-N-acetylglucosaminyl-proteoglycan 4-a-N-acetylglucosaminyltransferase activity
Parent terms: is a acetylglucosaminyltransferase activity
